Organism: Mus musculus
Source: DIANA-TarBase v9

Targets supported by HITS-CLIP (2):
- Gatd3a (glutamine amidotransferase like class 1 domain containing 3A)
- Ncbp2as2 (Ncbp2 antisense 2 (head to head))

Targets supported by Western Blot (3):
Mycn, Nanog, Sox2

microRNA: mmu-miR-34b-5p
